# adaptive thermogenesis

Organism: Bos taurus
Source: Gene Ontology annotations
Aspect: biological process
Evidence codes: IBA biological aspect of ancestor; IEA electronic annotation; ISS sequence or structural similarity

The regulated production of heat in response to short term environmental changes, such as stress, diet or reduced temperature.

Genes annotated directly (10):
- ADISSP (adipose secreted signaling protein): involved in, ISS; IEA
- MIMS1 (mitochondrial inner membrane scaffold 1): involved in, IEA
- PM20D1 (peptidase M20 domain containing 1): involved in, IBA; IEA; ISS
- S100B (S100 calcium binding protein B): involved in, ISS; IEA
- SLC25A4 (solute carrier family 25 member 4): involved in, ISS
- SLC25A5 (solute carrier family 25 member 5): involved in, ISS
- SORL1 (sortilin related receptor 1): involved in, IEA
- UCP1 (uncoupling protein 1): involved in, IEA; ISS; IBA
- UCP2 (uncoupling protein 2): involved in, IBA
- UCP3 (uncoupling protein 3): involved in, IBA

Further genes annotated to more specific terms (4):
- APPL2 (adaptor protein, phosphotyrosine interacting with PH domain and leucine zipper 2)
- CKB (creatine kinase B)
- OMA1 (OMA1 zinc metallopeptidase)
- SCT (secretin)

Identifier: GO:1990845
Parent terms: is a temperature homeostasis
Child terms with annotated genes: diet induced thermogenesis (5); futile creatine cycle (1)
